Organism: Homo sapiens
Source: GenCC gene-disease validity submissions

Genes (1):
- PHF8 (PHD finger protein 8): definitive (x-linked, ClinGen) PMID:16199551 PMID:17594395; strong (x-linked, Labcorp Genetics (formerly Invitae)) PMID:16199551 PMID:17594395; supportive (x-linked, Orphanet) PMID:17661819; definitive (x-linked, G2P) PMID:10398231 PMID:16199551; 1 more

Disease: intellectual developmental disorder, X-linked, syndromic, Siderius type
Identifier: MONDO:0010286
